TGFBR1/AP-1 Signaling
Homo sapiens, Enrichr library Elsevier Pathway Collection

Set type: genes taking part in a curated pathway
Resource: http://www.transgene.ru/disease-pathways/

Genes (11):
FOS, JUN, JUNB, SMAD2, SMAD3, SMAD4, SMURF1, SMURF2, TGFB1, TGFBR1, TGFBR2
